Organism: Danio rerio
Source: Gene Ontology annotations
Aspect: cellular component
Evidence codes: IBA biological aspect of ancestor; IEA electronic annotation; ISS sequence or structural similarity

Genes annotated directly (2):
- sfr1 (SWI5-dependent homologous recombination repair protein 1): part of, IEA; ISS; IBA
- swi5 (SWI5 homologous recombination repair protein): part of, IBA; IEA

GO term: Swi5-Sfr1 complex
A conserved DNA recombinase mediator complex that contains two Swi5 monomers and one Sfr1 monomer in Schizosaccharomyces, or orthologs thereof (e.g. Sae3p and Mei5p in Saccharomyces).
Identifier: GO:0032798
Synonyms: Sae3-Mei5 complex
Parent terms: is a DNA recombinase mediator complex; is a nuclear protein-containing complex; part of nuclear chromosome; part of chromatin
